Phenotype: abnormal mitotic spindle pole body localization
Species: Schizosaccharomyces pombe
Database: PomBase single-locus phenotype annotations
Description: A cellular process phenotype observed in the vegetative growth phase of the life cycle in which spindle pole body localization is abnormal. Spindle pole body localization is the process in which a whole spindle pole body is transported to, or maintained in, a specific location.
Identifier: FYPO:0000534
Synonyms: abnormal mitotic SPB localization; abnormal mitotic spindle pole body localisation; abnormal spindle pole body localization during vegetative growth
Parent terms: is a localization phenotype during vegetative growth
Child terms with annotated genes: abnormal mitotic spindle pole body insertion into nuclear envelope (7); abnormal spindle pole body-led chromosome movement during mitotic interphase (4)

Genes whose perturbation gives this phenotype (2):
- ned1 (lipin, phosphatidate phosphatase Ned1): ned1+ (wild_type, Overexpression, microscopy) PMID:12376568
- ppb1 (calcium-dependent serine/threonine protein phosphatase calcineurin catalytic subunit Ppb1): ppb1+ (wild_type, Overexpression, microscopy) PMID:7983142

Further genes annotated to more specific terms (11):
atb2, bqt2, brr6, cut11, cut12, kms2, mto1, orb6, pcp1, sad1, tip1
